Organism: Xenopus tropicalis
Source: Alliance of Genome Resources disease annotations
Evidence codes: IEA electronic annotation

Associated genes (1):
- cntnap1 (contactin associated protein 1): implicated via orthology, IEA based on CNTNAP1 (Hsa)

Disease: congenital hypomyelinating neuropathy 3
A congenital hypomyelinating neuropathy characterized by polyhydramnios, severe hypotonia, profoundly impaired psychomotor development, severely decreased nerve conduction properties, hypomyelination, and cerebral and cerebellar atrophy that has material basis in homozygous or compound heterozygous mutation in the CNTNAP1 gene on chromosome 17q21. Contractures may also manifest.
Identifier: DOID:0070680
Synonyms: CHN3
Parent terms: is a autosomal recessive disease; is a congenital hypomyelinating neuropathy
